microRNA set: CNOT3
Species: Homo sapiens
Database: miEAA, TransmiR Transcription factors precursor

microRNAs (610):
hsa-mir-637, hsa-mir-4687, hsa-mir-877, hsa-mir-3194, hsa-mir-424, hsa-mir-6802, hsa-mir-3678, hsa-mir-1256, hsa-mir-18a, hsa-mir-6844, hsa-mir-4785, hsa-mir-10522, hsa-mir-6861, hsa-mir-6766, hsa-mir-1205, hsa-mir-502, hsa-mir-3064, hsa-mir-597, hsa-mir-3609, hsa-mir-339, hsa-mir-4738, hsa-mir-7844, hsa-mir-3138, hsa-mir-101-2, hsa-mir-6740,
hsa-let-7g, hsa-mir-2467, hsa-mir-3181, hsa-mir-769, hsa-mir-6125, hsa-mir-5091, hsa-mir-4315-2, hsa-mir-147b, hsa-mir-4503, hsa-mir-28, hsa-mir-6855, hsa-mir-9901, hsa-mir-921, hsa-mir-4698, hsa-mir-548t, hsa-mir-6811, hsa-mir-4804, hsa-mir-6748, hsa-mir-10397, hsa-mir-3134, hsa-mir-562, hsa-mir-941-5, hsa-mir-1913, hsa-mir-15b, hsa-mir-1203,
hsa-mir-1184-2, hsa-mir-1237, hsa-mir-567, hsa-mir-1288, hsa-mir-2278, hsa-mir-4709, hsa-mir-4794, hsa-mir-7706, hsa-mir-6820, hsa-mir-604, hsa-mir-6757, hsa-mir-619, hsa-mir-7110, hsa-mir-1302-2, hsa-mir-621, hsa-mir-3180-5, hsa-mir-1272, hsa-mir-635, hsa-mir-1227, hsa-mir-4440, hsa-mir-3614, hsa-mir-6511a-1, hsa-mir-1243, hsa-mir-4634, hsa-mir-4688,
hsa-mir-7851, hsa-mir-6864, hsa-mir-764, hsa-mir-3155a, hsa-mir-4777, hsa-mir-6774, hsa-mir-6746, hsa-mir-3658, hsa-mir-558, hsa-mir-658, hsa-mir-3913-1, hsa-mir-576, hsa-mir-188, hsa-mir-4482, hsa-mir-6086, hsa-mir-6755, hsa-mir-5682, hsa-mir-378d-2, hsa-mir-30c-1, hsa-mir-548ax, hsa-mir-6804, hsa-mir-3162, hsa-mir-196a-1, hsa-mir-12115, hsa-mir-6838,
hsa-mir-8078, hsa-mir-663a, hsa-mir-3912, hsa-mir-4444-1, hsa-mir-103a-2, hsa-mir-4779, hsa-mir-6807, hsa-mir-320a, hsa-mir-6511b-1, hsa-mir-1825, hsa-mir-1206, hsa-mir-4728, hsa-mir-4442, hsa-mir-574, hsa-mir-3942, hsa-mir-3671, hsa-mir-939, hsa-mir-1255a, hsa-mir-16-1, hsa-mir-607, hsa-mir-6775, hsa-mir-1285-1, hsa-mir-4748, hsa-mir-23b, hsa-mir-1293,
hsa-mir-579, hsa-mir-640, hsa-mir-218-2, hsa-mir-5006, hsa-mir-613, hsa-mir-6874, hsa-mir-941-1, hsa-mir-4707, hsa-mir-6853, hsa-mir-128-2, hsa-mir-92a-1, hsa-mir-7846, hsa-mir-4733, hsa-mir-4322, hsa-mir-4750, hsa-mir-548ar, hsa-mir-4729, hsa-mir-6814, hsa-mir-6508, hsa-mir-4730, hsa-mir-151a, hsa-mir-660, hsa-mir-6732, hsa-mir-4796, hsa-mir-617,
hsa-mir-6801, hsa-mir-7106, hsa-mir-3150a, hsa-mir-6859-3, hsa-mir-6805, hsa-mir-4659a, hsa-mir-5690, hsa-mir-19a, hsa-mir-3909, hsa-mir-4499, hsa-mir-4644, hsa-mir-3125, hsa-mir-601, hsa-mir-711, hsa-mir-6754, hsa-mir-4762, hsa-mir-6514, hsa-mir-12132, hsa-mir-1911, hsa-mir-4504, hsa-mir-4680, hsa-mir-1294, hsa-mir-641, hsa-mir-4768, hsa-mir-6858,
hsa-mir-4534, hsa-mir-6851, hsa-mir-320b-1, hsa-mir-6798, hsa-mir-3939, hsa-mir-606, hsa-mir-6849, hsa-mir-3180-1, hsa-mir-628, hsa-mir-940, hsa-mir-12136, hsa-mir-570, hsa-mir-6734, hsa-mir-8072, hsa-mir-1249, hsa-mir-6831, hsa-mir-3197, hsa-mir-1180, hsa-mir-6822, hsa-mir-6777, hsa-mir-1233-1, hsa-mir-609, hsa-mir-33b, hsa-mir-1289-1, hsa-mir-4655,
hsa-mir-6879, hsa-mir-586, hsa-mir-30e, hsa-mir-148a, hsa-mir-7976, hsa-mir-4700, hsa-mir-4632, hsa-mir-1183, hsa-mir-1204, hsa-mir-5787, hsa-mir-5010, hsa-mir-634, hsa-mir-762, hsa-mir-6869, hsa-mir-10523, hsa-mir-3652, hsa-mir-4737, hsa-mir-591, hsa-mir-3116-1, hsa-mir-3613, hsa-mir-8082, hsa-mir-17, hsa-mir-3173, hsa-mir-4658, hsa-mir-95,
hsa-mir-4295, hsa-mir-578, hsa-mir-5586, hsa-mir-6770-3, hsa-mir-1306, hsa-mir-12127, hsa-mir-224, hsa-mir-3682, hsa-mir-362, hsa-mir-500a, hsa-mir-2276, hsa-mir-3202-2, hsa-mir-585, hsa-mir-4723, hsa-mir-4800, hsa-mir-3151, hsa-mir-5706, hsa-mir-556, hsa-mir-4285, hsa-mir-548o-2, hsa-mir-198, hsa-mir-153-1, hsa-mir-4434, hsa-mir-3180-2, hsa-mir-6513,
hsa-mir-761, hsa-mir-8066, hsa-mir-608, hsa-mir-6865, hsa-mir-6742, hsa-mir-4771-2, hsa-mir-548b, hsa-mir-548at, hsa-mir-6810, hsa-mir-6793, hsa-mir-4470, hsa-mir-7845, hsa-mir-3941, hsa-mir-7703, hsa-mir-922, hsa-mir-6871, hsa-mir-448, hsa-mir-4306, hsa-mir-4449, hsa-mir-6828, hsa-mir-4695, hsa-mir-6751, hsa-mir-6876, hsa-mir-6806, hsa-mir-941-2,
hsa-mir-4681, hsa-mir-1539, hsa-mir-550a-2, hsa-mir-6880, hsa-mir-648, hsa-mir-1226, hsa-mir-7704, hsa-mir-944, hsa-mir-4511, hsa-mir-6735, hsa-mir-5691, hsa-mir-4651, hsa-mir-9899, hsa-mir-6803, hsa-mir-3135a, hsa-mir-4267, hsa-mir-6797, hsa-mir-1298, hsa-mir-3128, hsa-mir-3163, hsa-mir-1296, hsa-mir-3180-4, hsa-mir-1236, hsa-mir-4637, hsa-mir-3691,
hsa-mir-4441, hsa-let-7e, hsa-mir-31, hsa-mir-6506, hsa-mir-6856, hsa-mir-6090, hsa-mir-3120, hsa-mir-101-1, hsa-mir-5585, hsa-mir-592, hsa-mir-3665, hsa-mir-6762, hsa-mir-8086, hsa-mir-6719, hsa-mir-3164, hsa-mir-6836, hsa-mir-5188, hsa-mir-1238, hsa-mir-9851, hsa-mir-12119, hsa-mir-4742, hsa-mir-4647, hsa-mir-4446, hsa-mir-4671, hsa-mir-4439,
hsa-mir-1976, hsa-mir-6081, hsa-mir-532, hsa-mir-620, hsa-mir-4497, hsa-mir-5680, hsa-mir-1843, hsa-mir-3193, hsa-mir-99b, hsa-mir-6717, hsa-mir-4477a, hsa-mir-12122, hsa-mir-548as, hsa-mir-765, hsa-mir-644a, hsa-mir-3620, hsa-mir-5001, hsa-mir-6124, hsa-mir-4665, hsa-mir-8085, hsa-mir-6761, hsa-mir-6799, hsa-mir-15a, hsa-mir-6818, hsa-mir-3198-1,
hsa-mir-4639, hsa-mir-3648-2, hsa-mir-140, hsa-mir-16-2, hsa-mir-3646, hsa-mir-3618, hsa-mir-4668, hsa-mir-7855, hsa-mir-548k, hsa-mir-2355, hsa-mir-6084, hsa-mir-4676, hsa-mir-1910, hsa-mir-6132, hsa-mir-3920, hsa-mir-3654, hsa-mir-5094, hsa-mir-6741, hsa-mir-501, hsa-mir-155, hsa-mir-555, hsa-mir-1266, hsa-mir-659, hsa-mir-664a, hsa-mir-624,
hsa-mir-452, hsa-mir-378e, hsa-mir-3183, hsa-mir-1181, hsa-mir-5194, hsa-mir-1290, hsa-mir-1302-11, hsa-mir-618, hsa-mir-4263, hsa-mir-938, hsa-mir-5582, hsa-mir-5009, hsa-mir-500b, hsa-mir-4797, hsa-mir-4515, hsa-mir-548ac, hsa-mir-6812, hsa-mir-6870, hsa-mir-3680-2, hsa-mir-7705, hsa-mir-9986, hsa-mir-554, hsa-mir-4767, hsa-mir-3662, hsa-mir-5090,
hsa-mir-9898, hsa-mir-4633, hsa-mir-5092, hsa-mir-1225, hsa-mir-548aa-2, hsa-mir-3611, hsa-mir-6829, hsa-mir-548aw, hsa-mir-27b, hsa-mir-6888, hsa-mir-3158-1, hsa-mir-6743, hsa-mir-2110, hsa-mir-548n, hsa-mir-8057, hsa-mir-4722, hsa-mir-5003, hsa-mir-6859-1, hsa-mir-3122, hsa-mir-6892, hsa-mir-1264, hsa-mir-4677, hsa-mir-6778, hsa-mir-4757, hsa-mir-4755,
hsa-mir-4477b, hsa-mir-1253, hsa-mir-12133, hsa-mir-8064, hsa-mir-4458, hsa-mir-4782, hsa-mir-4706, hsa-mir-3615, hsa-mir-5047, hsa-mir-7150, hsa-mir-6825, hsa-mir-3180-3, hsa-mir-4281, hsa-mir-6769a, hsa-mir-505, hsa-mir-593, hsa-mir-1343, hsa-mir-6759, hsa-mir-4498, hsa-mir-8075, hsa-mir-6893, hsa-mir-3153, hsa-mir-4667, hsa-mir-185, hsa-mir-3115,
hsa-mir-5703, hsa-mir-1538, hsa-mir-8089, hsa-mir-20a, hsa-mir-4654, hsa-mir-4320, hsa-mir-4786, hsa-mir-4467, hsa-mir-4724, hsa-mir-3936, hsa-mir-6502, hsa-mir-639, hsa-mir-7-1, hsa-mir-6832, hsa-mir-1178, hsa-mir-10392, hsa-mir-612, hsa-mir-210, hsa-mir-3677, hsa-mir-4257, hsa-mir-5696, hsa-mir-4744, hsa-mir-6758, hsa-mir-4427, hsa-mir-6739,
hsa-mir-548c, hsa-mir-484, hsa-mir-1276, hsa-mir-3177, hsa-mir-4999, hsa-mir-590, hsa-mir-124-2, hsa-mir-6868, hsa-mir-1224, hsa-mir-1182, hsa-mir-3978, hsa-mir-3133, hsa-mir-4315-1, hsa-mir-568, hsa-mir-10396a, hsa-mir-548bb, hsa-mir-4323, hsa-mir-943, hsa-mir-564, hsa-mir-3657, hsa-mir-3610, hsa-mir-3922, hsa-mir-1292, hsa-mir-3170, hsa-mir-6781,
hsa-mir-33a, hsa-mir-1271, hsa-mir-6842, hsa-mir-548s, hsa-mir-3143, hsa-mir-23c, hsa-mir-4657, hsa-mir-125a, hsa-mir-7974, hsa-mir-6089-1, hsa-mir-12129, hsa-mir-378i, hsa-mir-12116, hsa-mir-1234, hsa-mir-1207, hsa-mir-7112, hsa-mir-744, hsa-mir-550a-1, hsa-mir-583, hsa-mir-3605, hsa-mir-548am, hsa-mir-941-4, hsa-mir-6845, hsa-mir-6848, hsa-mir-24-1,
hsa-mir-6079, hsa-mir-6505, hsa-mir-6800, hsa-mir-3973, hsa-mir-6866, hsa-mir-638, hsa-mir-5695, hsa-mir-4512, hsa-mir-6789, hsa-mir-6770-1, hsa-mir-6780a, hsa-mir-623, hsa-mir-4749, hsa-mir-6796, hsa-let-7i, hsa-mir-3121, hsa-mir-22, hsa-mir-107, hsa-mir-548e, hsa-mir-664b, hsa-mir-3943, hsa-mir-6881, hsa-mir-589, hsa-mir-1184-1, hsa-mir-4685,
hsa-mir-3651, hsa-mir-6819, hsa-mir-4761, hsa-mir-941-3, hsa-mir-3137, hsa-mir-2909, hsa-mir-6509, hsa-mir-499a, hsa-mir-605, hsa-mir-4753, hsa-mir-1302-10, hsa-mir-6837, hsa-mir-6512, hsa-mir-6738, hsa-mir-1302-3, hsa-mir-4653, hsa-mir-32, hsa-mir-550a-3, hsa-mir-1912, hsa-mir-4438, hsa-mir-4787, hsa-mir-760, hsa-mir-671, hsa-mir-652, hsa-mir-4660,
hsa-mir-7108, hsa-mir-4775, hsa-mir-4642, hsa-mir-19b-1, hsa-mir-1255b-2, hsa-mir-1302-9, hsa-mir-4774, hsa-mir-616, hsa-mir-4523, hsa-mir-4666a, hsa-mir-6736, hsa-mir-5004, hsa-mir-6867, hsa-mir-7973-2, hsa-mir-1537, hsa-mir-1278, hsa-mir-3199-2, hsa-mir-503, hsa-mir-4519, hsa-mir-3175, hsa-mir-5692c-2, hsa-mir-345, hsa-mir-6782, hsa-mir-8055, hsa-mir-1322,
hsa-mir-548j, hsa-mir-4326, hsa-mir-6852, hsa-mir-577, hsa-mir-3192, hsa-mir-4799, hsa-mir-6862-2, hsa-mir-6830, hsa-mir-3127, hsa-mir-4485
